12771951-Table1
Homo sapiens, Harmonizome dataset GeneSigDB Published Gene Signatures

Study: PMID:12771951
Link: http://genesigdb.org/genesigdb/signaturedetail.jsp?signatureId=12771951-Table1
Set type: PubMedID
Association: gene-PubMedID associations by PubMedID of publication reporting gene signature
Measurement: association by data aggregation

Genes (90):
- ABL1 (ABL proto-oncogene 1, non-receptor tyrosine kinase)
- API5 (apoptosis inhibitor 5)
- ATF3 (activating transcription factor 3)
- BAG5 (BAG cochaperone 5)
- BAZ1A (bromodomain adjacent to zinc finger domain 1A)
- BAZ1B (bromodomain adjacent to zinc finger domain 1B)
- BCAR3 (BCAR3 adaptor protein, NSP family member)
- BTG1 (BTG anti-proliferation factor 1)
- CACNA1I (calcium voltage-gated channel subunit alpha1 I)
- CCL20 (C-C motif chemokine ligand 20)
- CCN1 (cellular communication network factor 1)
- CCN2 (cellular communication network factor 2)
- CCNA1 (cyclin A1)
- CCNB1 (cyclin B1)
- CCNB2 (cyclin B2)
- CCNE1 (cyclin E1)
- CDKN1A (cyclin dependent kinase inhibitor 1A)
- CDKN1B (cyclin dependent kinase inhibitor 1B)
- CDKN1C (cyclin dependent kinase inhibitor 1C)
- CRADD (CARD and death domain containing adaptor protein)
- CSF2 (colony stimulating factor 2)
- CXCL1 (C-X-C motif chemokine ligand 1)
- CXCL2 (C-X-C motif chemokine ligand 2)
- CXCL3 (C-X-C motif chemokine ligand 3)
- CXCL8 (C-X-C motif chemokine ligand 8)
- CYBA (cytochrome b-245 alpha chain)
- DDIT3 (DNA damage inducible transcript 3)
- DRAP1 (DR1 associated protein 1)
- E2F3 (E2F transcription factor 3)
- E2F5 (E2F transcription factor 5)
- ERBB3 (erb-b2 receptor tyrosine kinase 3)
- ERCC1 (ERCC excision repair 1, endonuclease non-catalytic subunit)
- ERCC2 (ERCC excision repair 2, TFIIH core complex helicase subunit)
- FAM53C (family with sequence similarity 53 member C)
- FAT2 (FAT atypical cadherin 2)
- FOS (Fos proto-oncogene, AP-1 transcription factor subunit)
- FYN (FYN proto-oncogene, Src family tyrosine kinase)
- GADD45A (growth arrest and DNA damage inducible alpha)
- GADD45B (growth arrest and DNA damage inducible beta)
- H1-10 (H1.10 linker histone)
- H2AC17 (H2A clustered histone 17)
- H2AC19 (H2A clustered histone 19)
- H2AC20 (H2A clustered histone 20)
- H2AC8 (H2A clustered histone 8)
- H2AX (H2A.X variant histone)
- H2BC11 (H2B clustered histone 11)
- H2BC12 (H2B clustered histone 12)
- HBEGF (heparin binding EGF like growth factor)
- HRAS (HRas proto-oncogene, GTPase)
- HSP90AB1 (heat shock protein 90 alpha family class B member 1)
- HSPA2 (heat shock protein family A (Hsp70) member 2)
- ID2 (inhibitor of DNA binding 2)
- IER3 (immediate early response 3)
- IL1B (interleukin 1 beta)
- IL6 (interleukin 6)
- INSL4 (insulin like 4)
- JUN (Jun proto-oncogene, AP-1 transcription factor subunit)
- JUNB (JunB proto-oncogene, AP-1 transcription factor subunit)
- JUND (JunD proto-oncogene, AP-1 transcription factor subunit)
- KAT6B (lysine acetyltransferase 6B)
- MCL1 (MCL1 apoptosis regulator, BCL2 family member)
- MDM2 (MDM2 proto-oncogene)
- MMP1 (matrix metallopeptidase 1)
- MMP10 (matrix metallopeptidase 10)
- MT1G (metallothionein 1G)
- MT2A (metallothionein 2A)
- MYC (MYC proto-oncogene, bHLH transcription factor)
- NF2 (NF2, moesin-ezrin-radixin like (MERLIN) tumor suppressor)
- ODC1 (ornithine decarboxylase 1)
- PHLDA2 (pleckstrin homology like domain family A member 2)
- PMAIP1 (phorbol-12-myristate-13-acetate-induced protein 1)
- PPBP (pro-platelet basic protein)
- PPP1R15A (protein phosphatase 1 regulatory subunit 15A)
- PRDX3 (peroxiredoxin 3)
- PRSS3 (serine protease 3)
- PTGS2 (prostaglandin-endoperoxide synthase 2)
- PUM1 (pumilio RNA binding family member 1)
- PUM2 (pumilio RNA binding family member 2)
- RELA (RELA proto-oncogene, NF-kB subunit)
- S100A9 (S100 calcium binding protein A9)
- SAP18 (Sin3A associated protein 18)
- SFN (stratifin)
- TNF (tumor necrosis factor)
- TNFAIP3 (TNF alpha induced protein 3)
- TOB1 (transducer of ERBB2, 1)
- TP53 (tumor protein p53)
- TP63 (tumor protein p63)
- TSC22D1 (TSC22 domain family member 1)
- TUSC2 (tumor suppressor 2, mitochondrial calcium regulator)
- WEE1 (WEE1 G2 checkpoint kinase)
